Organism: Homo sapiens
Source: Probes & Drugs

Targets (11):
- HDAC7 (histone deacetylase 7): biochemical pActivity 6.08
- HDAC3 (histone deacetylase 3): biochemical pActivity 6.08
- HDAC9 (histone deacetylase 9): biochemical pActivity 6.08
- HDAC1 (histone deacetylase 1): biochemical pActivity 6.08
- HDAC8 (histone deacetylase 8): biochemical pActivity 6.08
- HDAC2 (histone deacetylase 2): biochemical pActivity 6.08
- HDAC10 (histone deacetylase 10): biochemical pActivity 6.08
- HDAC6 (histone deacetylase 6): biochemical pActivity 6.08
- HDAC11 (histone deacetylase 11): biochemical pActivity 6.08
- HDAC4 (histone deacetylase 4): biochemical pActivity 6.08
- HDAC5 (histone deacetylase 5): biochemical pActivity 6.08

Compound: PD187743
